# NADPH-iron-sulfur [2Fe-2S] protein oxidoreductase activity

Organism: Canis lupus familiaris
Source: Gene Ontology annotations
Aspect: molecular function
Evidence codes: IEA electronic annotation

Catalysis of the reaction: 2 oxidized [2Fe-2S]-[protein] + NADPH = 2 reduced [2Fe-2S]-[protein] + NADP+ + H+.

Genes annotated directly (1):
- NDOR1 (NADPH dependent diflavin oxidoreductase 1): enables, IEA

Identifier: GO:0160246
Parent terms: is a oxidoreductase activity, acting on iron-sulfur proteins as donors, NAD or NADP as acceptor
